# ABC-type transporter activity

Organism: Dictyostelium discoideum
Source: Gene Ontology annotations
Aspect: molecular function
Evidence codes: IBA biological aspect of ancestor; IEA electronic annotation

Primary active transporter characterized by two nucleotide-binding domains and two transmembrane domains. Uses the energy generated from ATP hydrolysis to drive the transport of a substance across a membrane.

Genes annotated directly: enables, IEA (49):
abcA1, abcA10, abcA11, abcA2, abcA3, abcA4, abcA5, abcA6, abcA7, abcA8, abcA9, abcB1, abcB2, abcB3, abcB4, abcB5, abcB6, abcB7, abcD1, abcD2, abcD3, abcG1, abcG10, abcG11, abcG12,
abcG14, abcG15, abcG16, abcG17-1, abcG17-2, abcG18, abcG19, abcG2, abcG20, abcG21, abcG22, abcG23, abcG24, abcG3, abcG4, abcG5, abcG6, abcG7, abcG8, abcG9, tagA, tagB, tagC, tagD

Genes annotated directly: enables, IEA; IBA (13):
- abcC1 (ABC transporter C family protein)
- abcC10 (ABC transporter C family protein)
- abcC12 (ABC transporter C family protein)
- abcC13 (ABC transporter C family protein)
- abcC14 (ABC transporter C family protein)
- abcC15 (ABC transporter C family protein)
- abcC2 (ABC transporter C family protein)
- abcC3 (ABC transporter C family protein)
- abcC5 (ABC transporter C family protein)
- abcC6 (ABC transporter C family protein)
- abcC7 (ABC transporter C family protein)
- abcC8 (ABC transporter C family protein)
- abcC9 (ABC transporter C family protein)

Identifier: GO:0140359
Synonyms: ABC transporter; ABC-type efflux permease activity; ABC-type efflux porter activity; ABC-type transmembrane transporter activity; ABC-type uptake permease activity; ATP binding cassette transporter
Parent terms: is a ATPase-coupled transmembrane transporter activity
Child terms with annotated genes: ABC-type oligopeptide transporter activity (1)
